Gene list: hsa-miR-513a-3p
Species: Homo sapiens
Database: Harmonizome dataset TargetScan Predicted Nonconserved microRNA Targets
Link: http://www.targetscan.org/cgi-bin/targetscan/vert_70/targetscan.cgi?mirg=hsa-miR-513a-3p
Set type: microRNA
Association: target gene-microRNA associations predicted using nonconserved miRNA seed sequences
Measurement: association by computational motif search

Genes (974):
ARNT, RNF111, ARHGAP29, RSRC2, IFNB1, CCT6B, TFG, DYNLT2, ALCAM, SPG11, TFAP2E, RPA4, APOH, ZBTB39, WHAMM, CPD, SLC7A11, ZC3H14, C9orf72, ARG1, EFCAB14, TMEM35B, PHLPP1, TBC1D12, COL1A2,
DOCK8-AS1, SNX4, HBS1L, FBXO4, RELN, FGFR1OP2, TRPT1, SPRYD7, C7, FUS, GNRHR, ALKAL1, ZNF326, ZCRB1, PLOD2, BCL2L13, TXNDC11, OLFML2B, SETD9, KCNA3, VPS50, CIP2A, GALNT13, KLF15, FAM171B,
ZNF438, CAMK2N1, DISC1, ZNF678, CSGALNACT1, TDP2, WWC1, SRGN, RNF6, GOLGA3, COL3A1, SLC6A19, PTGDR, MRC1, TARBP1, ZNF594, AFF4, PDHB, SDHAF2, DRD1, KITLG, MAP7, TEX12, FERMT2, CHCHD7,
ALDH5A1, HACE1, LDHB, FLYWCH1, TMEM243, BECN1, SPP1, ATMIN, SLC44A1, MGST1, IL6ST, CIART, APIP, POFUT3, FGF14, ZNF736, WDR20, LRRC34, AGBL2, ZSCAN25, PCDH8, GON4L, SLC22A5, CEP290, CIPC,
GOLGA6B, NPY5R, GPBP1, MFAP3, RET, DTX3L, CERKL, TPRG1, MAP3K4, PPP1R3D, DIAPH2, ZNF280B, XRN1, PGLYRP4, HSD11B1, DPP8, SFTA3, THBS1, UGT2B4, PAH, SYNPO2, LSM12, MRPS17, MSH3, ARMC8,
TNFRSF11A, LRR1, RSRP1, BMPR1A, PTPRM, PDK1, NFIB, PROP1, CA9, ARPC3, MTM1, HTATIP2, PTGFR, MITF, SMAD1, AGTPBP1, YTHDF3, ZNF230, TKTL2, UGT2B17, CASP9, KHSRP, GOLGA6A, GYPA, GOSR2,
GOLGA6C, YAF2, GOLGA6D, ADGB, MYF5, SH3KBP1, CC2D1B, NDUFB8, ARSK, GALC, CYP20A1, NEUROD6, CCDC170, SNX15, CACNG6, NUDT21, VPS13C, CHD7, RMI1, LAMB4, PNPLA4, ERP44, RBMS1, DBF4, VCF2,
NEK4, BRI3BP, TRDMT1, SLC44A5, SLC1A3, KCTD9, BLOC1S4, CHM, LRP6, RRN3, P2RY14, LHCGR, PLEKHG7, ZSWIM4, ADK, NT5DC1, STK17B, WDR17, SLC60A2, DCC, SUB1, LIAS, DCBLD2, SEM1, LIPH,
WDHD1, FAM135A, DENND2C, INSIG2, FYB1, NEUROG2, LATS1, BMX, CUL3, UQCC6, NT5C3A, SPOCK3, RFESD, NMD3, LAP3, CHRNA6, CTNNAL1, RPL17-C18orf32, NOL8, KDM4C, COL11A1, SUDS3, DMRT2, SNX14, WEE2,
KIAA0825, SPMIP5, ICA1L, NOM1, ZFYVE16, ZNF829, KCTD1, BAMBI, LYPLA1, FKBP3, ABRAXAS1, AMN1, PELI2, PDE7A, PRKAA1, HSP90B1, DUSP1, MTF2, ERI1, PIP4P2, FAM110B, MAP4, CHST9, SERPINB8, ASPH,
CXADR, RUNDC3B, CLXN, DRAXIN, HCRTR2, LINC02872, HSPH1, PTPRC, PCDHB6, DLC1, WBP4, SPART, ASPN, SMCHD1, PPM1B, TMEM50B, PPARG, SYF2, UTP14C, GAREM1, KLRD1, HDAC8, ARHGEF39, KLHDC1, ARL14EP,
DMGDH, DIPK2A, SCAI, PSMC6, ZBTB49, COXFA4L3, IKZF3, ZNF626, PBDC1, BRWD3, CREM, RAB3GAP2, ANKRD18A, BMI1, IFT80, AGO4, SEC23A, HNRNPD, ZDHHC2, AFDN, ARL6IP6, DLGAP5, BTF3, ZNF112, C2CD4A,
PGM3, POC1B, INPP5F, PPL, FASN, HACL1, TRAPPC3L, SLC35F5, HS6ST1, TNKS2, ZNF766, RCAN3, TGDS, COMMD3-BMI1, SERPINE2, PCBD2, UBE2G1, EPAS1, DIMT1, KCNE3, PEDS1-UBE2V1, MRPL35, IFT70A, NUFIP1, UBE2V1,
NR3C1, ZNF417, HAUS3, ATP11AUN, SAV1, SLC22A2, BRMS1L, GAB1, B3GALT6, WASHC4, TMEM161B, CAV1, ZNF479, INHBA, ZNF860, JMJD6, SLC4A7, CNN3, SEC24A, LMNB1, PHF3, NMNAT1, ZNF121, BTBD3, CEP104,
ADGRG4, ATF1, NETO1, SMIM8, ARFGAP3, CACNA1D, NDUFA5, NT5E, MPPED2, RIPOR3, C11orf87, THUMPD2, DIRC1, HMGN4, MDFIC, CCDC39, ZNF638, VRK1, UIMC1, RNF139, SNTB2, ANKRD34B, TP53INP1, SLC30A5, TRPS1,
NUDT13, ASAH1, PARP9, CLCC1, SPIC, RTKN2, PTK2B, BBIP1, HOXB7, XPOT, SLC25A15, ZMAT1, ZNF320, USP1, TOGARAM1, MYO1H, PAK1IP1, TFRC, ERCC6, NAPEPLD, SMIM13, GOLGA8B, CANX, DCAF6, RBM20,
ZNF248, ITGB1, RSRC1, NUP93, MME, SOS2, MAMDC2, RGS18, SH2D1B, GOLGA8A, BTG3, PDE11A, HMGB1, FAM114A1, USP10, PUS3, EAF2, ZNF367, FBXO33, GCOM1, ITGA4, TXLNGY, CSN2, NUDT6, DARS1,
LIN9, ARMCX2, UGT2B10, CMYA5, PPP4R3B, OSBPL8, TRIB1, NUDT3, EFCAB5, SLC9C2, ZNF546, LIG4, CCT6A, SYT14, WWTR1, MDM4, UBE2D3, SNRPB2, ZKSCAN8, ADH4, C9orf152, SLC35A5, RPS10-NUDT3, SYN2, MMD,
C15orf40, CTCFL, BRD4, MSH5, CEP57, LONRF1, AMDHD1, RHOBTB3, RBM17, ZCCHC8, GTF2H2, CT45A3, ANKIB1, CTDSPL, ALDH2, TXK, CSTF3, SLC38A1, POGZ, GTF2H2C, LYZ, MTX2, PRH2, TMEM9B, GTF2H2C_2,
SRSF9, CFHR5, MDGA2, GIT2, GPR34, CABP4, LACC1, LTF, PDE12, ZNF25, N4BP2, ZNF22, EIF3A, ST20, MMS22L, CSNK1A1, TIPARP, INSL5, TMEM67, NACA2, PIGA, LNX2, ZBTB33, SAXO6, CABS1,
FERMT1, SLC35A1, PABPC3, RPP30, KCNS3, BHMT, PPP2CB, MIB1, ROBO4, THOC2, CXCR6, NPY1R, TMED7, UBE2W, ESRP1, SUPT3H, MAOB, HSPA1A, CCNA2, SMIM15, ZBTB14, KRT38, SDR42E1, TCEAL8, KCTD3,
CT45A1, ADGRF3, CT45A6, ABCA5, TCF4, MED23, DCAF10, RUFY2, UFL1, OIT3, CARNMT1, NLRP3, CT45A2, ABCD4, CDK13, GOLM1, LEAP2, CHP2, MIS12, ZG16, PTPDC1, EGFR, MIS18BP1, CAT, HOXC4,
NEFL, SCIN, CEP68, SCAF11, SERINC5, SLC9C1, NSG2, TBX1, PCDH11X, SLC11A2, STXBP5L, FAM110C, ZNF286A, SATB1, DPY19L4, CNTNAP3, LSM5, ELF1, HLA-G, UBXN2B, DDHD2, LECT2, NHLRC3, MSTN, GLOD4,
FOXN2, TXNDC5, ARMC1, EXOC5, PABPC4L, SNX6, UHRF2, ZNF222, ZNF286B, FBXO8, SHMT1, FOXF1, RBM41, RAD51B, GLIPR1, MMRN1, MTHFD2, SRFBP1, NACA, OTOGL, HLTF, TMEM158, SLC38A2, INPP4A, ALG13,
CAAP1, HIKESHI, MAGEB4, CR1, ILF2, ZNF607, SEC61A1, CCDC50, ARL11, HMGN3, STC2, ALDH18A1, PIGY, GDA, ARID1B, TBX22, GLRA3, SLC25A24, AGK, CSRP3, SBSPON, ZNF582, RBM22, AGR2, DEK,
PTGS2, UBE2K, DYNC2H1, FNDC1, PTMA, GEMIN2, RBM27, NIN, TCHH, ATL2, OR4N4, ZNF721, RHOJ, LYSET, FCHO2, ZNF658, GSPT2, ZNF480, CCDC186, RCOR3, PPIP5K2, EI24, AGTR2, OPRM1, GLE1,
RNASEH2C, ETAA1, SEMA6D, RNF14, LRRC75A, THAP1, CD34, PTPRG, ZNF572, C1orf56, MYBL1, ANGPTL5, TNFRSF10D, CLIP1, SP140L, ARSB, GALR1, RSPH4A, ACP7, MRE11, GCFC2, SHANK2, ARIH1, ZNF680, ADAMTSL3,
SPON1, KMT2C, PHB1, TFAP4, HIF1A, FBXL3, ABI1, ACE, SLITRK2, C1D, ZNF627, CYP1B1, C5orf63, FBXO30, FTSJ1, SRP72, RBBP6, HLA-DQA1, ASTN2, PAK6, FZD7, CXorf38, PCDH11Y, KRR1, TSC22D1,
EDA2R, CXCL8, AFTPH, GCLC, RHOBTB1, BAG4, PPP1R2, C22orf39, MTHFR, TRMT13, ADAM10, DCAF12L1, PTPN12, SHC1, ACOT13, SYT4, METTL2A, NLGN4X, SLC39A12, RUFY3, CDON, ZNF287, YKT6, CEP97, METTL2B,
SLC41A1, HEPH, PPP1R3B, SIRPB1, JUN, PCLAF, LCORL, SUV39H2, TXNDC16, XRN2, THAP2, SPANXN1, GCSH, NPL, NOTCH2, SLC9A6, PAXBP1, CATSPERT, KRT20, DNMBP, GKN1, NME9, ZBTB8A, PEX13, GRM6,
NET1, DCN, GCM2, PPAT, KLHL5, CHAMP1, STAG1, NSMAF, LRRC10, SLC23A1, INTS2, IPO5, SPIRE1, TSLIG1, CT45A5, TSTD2, DPY19L2, PTP4A1, SNAP91, PRRG4, ACSS3, HOXC11, IFIT1B, GSR, NPC2,
MINDY2, PLEKHA6, IVNS1ABP, STXBP6, DYNC1I2, ZNF280C, HGSNAT, TOR1AIP2, ATP6V1G3, LDHAL6B, CASP14, PICALM, CNOT8, CRPPA, CCDC34, RRP15, ANGEL2, CDC73, NXPH2, CBLIF, TWSG1, ENPEP, DNAAF5, ABCA12, JKAMP,
CDCA7, SLC26A2, CYB561D2, PKN2, TCTN1, ATP2C1, PGAP1, FHL2, SOWAHC, SENP6, MXI1, TYRP1, SLC16A9, OARD1, RPS6KA5, DUSP11, MARCKS, PIK3C2G, NEK1, CEP76, NELL2, PPP1R3A, ZC3H12C, VPS37A, ATP6V0E2,
PPIE, IL36B, PLA2G12A, TECPR2, MFN2, STAG2, MSR1, GHR, EMC1, MGAT2, TRPM7, AMPD3, SAMD9, SLC39A8, NPAT, PTPN4, RAB23, NPEPPS, PNRC1, ABHD10, PSMA8, TGM5, XRCC5, PCSK1, ERICH1,
SLC36A4, VPS36, PTGER3, MINAR1, NCAPD3, SEC24B, RNF148, TAF5, CCDC93, PPDPFL, CREB1, TWF1, PHF20L1, PPP3CB, CALHM4, MRM2, KRTAP1-3, BOLL, FLVCR1, ZBTB20, CUBN, KLHL28, TBC1D9, GPM6A, ACBD3,
ADGRF5, LUM, ANK2, SOCS6, STXBP3, AZIN1, CDH19, DERA, SC5D, EXOC3-AS1, WTAP, SPICE1, TMEM144, MAPRE2, GRAMD2B, PAK5, ACTG1, SLC16A12, HPCAL4, THAP6, PPP3R2, WDR11, GAS1, GLCCI1, NUP58,
DLAT, FLI1, NR5A2, GLI1, PMPCB, RBBP4, PPM1E, CSNK1G1, AZI2, EFCAB3, BPI, ADNP2, KIAA0232, FGD6, BCL2A1, SLC71A2, B3GNT2, PRR5L, ITIH5, NLGN4Y, TRAPPC6B, C18orf54, ZNF780A, DOCK1, ZNF292,
C17orf75, HNMT, RBM11, LIMK2, CAMKK2, GTF2H5, ZCCHC2, SLC22A15, SLC6A4, TET2, LMAN1, DYNLL1, PKD1L1, PCCA, FBXO25, KCNIP1, GULP1, FAM133A, BEST3, ZNF783, GTF2F2, NCBP1, ZSCAN20, HHAT, MPIG6B,
GFPT1, TLCD4, FTH1, CSNK1A1L, PRR16, HNRNPK, ZEB1, PCDH15, PFN2, C3orf52, BCL10, U2SURP, UBE2J1, UBE2G2, BTLA, ACVR2A, EPB41L3, CLK4, ZNF652, PKP4, DIAPH3, BKGD, APPBP2, RABGGTB
